GO term: regulation of smooth muscle cell apoptotic process
Species: Gallus gallus
Database: Gene Ontology annotations
Description: Any process that modulates the frequency, rate, or extent of smooth muscle cell apoptotic process.
Identifier: GO:0034391
Synonyms: regulation of SMC apoptosis
Parent terms: is a regulation of muscle cell apoptotic process
Regulates: regulates smooth muscle cell apoptotic process
Child terms with annotated genes: negative regulation of smooth muscle cell apoptotic process (5); positive regulation of smooth muscle cell apoptotic process (7); regulation of vascular associated smooth muscle cell apoptotic process (6)
Aspect: biological process
Evidence codes: IEA electronic annotation

Genes annotated directly (1):
- SIRT1 (sirtuin 1): involved in, IEA

Further genes annotated to more specific terms (12):
DNMT1, E2F3, GRIA4, IGF1, IL12A, IL12B, INFG, LRP6, MFN2, PDCD4, SOD2, STUB1
